Relations of Homo sapiens DUSP8 in MSigDB transcription factor motif sets, through Pathway Commons

DUSP8 has its expression controlled by FOXA1; FOXO4; HNF1A; MAZ; PAX4; SREBF1.